Disease: Yu-Kury neurodevelopmental syndrome
Species: Xenopus tropicalis
Database: Alliance of Genome Resources disease annotations
Description: An autosomal dominant intellectual developmental disorder characterized by developmental delay, speech delay, motor delay, and intellectual disability that has material basis in heterozygous mutation in the PSMC5 gene on chromosome 12q23.
Identifier: DOID:0070695
Parent terms: is a autosomal dominant intellectual developmental disorder
Evidence codes: IEA electronic annotation

Associated genes (1):
- psmc5 (proteasome 26S subunit, ATPase 5): implicated via orthology, IEA based on PSMC5 (Hsa)
